mmu-miR-330-3p
Mus musculus, DIANA-TarBase v9

Targets supported by HITS-CLIP (117):
- Abca1 (ATP-binding cassette, sub-family A member 1)
- Amot (angiomotin)
- Ankrd46 (ankyrin repeat domain 46)
- Anp32e (acidic nuclear phosphoprotein 32 family member E)
- Ap3d1 (adaptor-related protein complex 3, delta 1 subunit)
- Arih1 (ariadne RBR E3 ubiquitin protein ligase 1)
- Ash1l (ASH1 like histone lysine methyltransferase)
- Atosa (atos homolog A)
- Bet1 (Bet1 golgi vesicular membrane trafficking protein)
- Bhlhe40 (basic helix-loop-helix family, member e40)
- Bhmt2 (betaine-homocysteine methyltransferase 2)
- Birc2 (baculoviral IAP repeat-containing 2)
- Birc6 (baculoviral IAP repeat-containing 6)
- Bltp2 (bridge-like lipid transfer protein family member 2)
- Bmp2k (BMP2 inducible kinase)
- Ccdc186 (coiled-coil domain containing 186)
- Cdk1 (cyclin dependent kinase 1)
- Cert1 (ceramide transporter 1)
- Cggbp1 (CGG triplet repeat binding protein 1)
- Cltc (clathrin heavy chain)
- Clu (clusterin)
- Cmtr1 (cap methyltransferase 1)
- Cpd (carboxypeptidase D)
- Cpn1 (carboxypeptidase N, polypeptide 1)
- Crem (cAMP responsive element modulator)
- Csnk1g3 (casein kinase 1, gamma 3)
- Dapk1 (death associated protein kinase 1)
- Dcp2 (decapping mRNA 2)
- Dctn4 (dynactin 4)
- Dmxl1 (Dmx-like 1)
- Dyrk2 (dual-specificity tyrosine phosphorylation regulated kinase 2)
- Entpd8 (ectonucleoside triphosphate diphosphohydrolase 8)
- Fam111a (family with sequence similarity 111, member A)
- Fbxo30 (F-box protein 30)
- Filip1l (filamin A interacting protein 1-like)
- Garre1 (granule associated Rac and RHOG effector 1)
- Gbe1 (1,4-alpha-glucan branching enzyme 1)
- Gnai2 (G protein subunit alpha i2)
- Gopc (golgi associated PDZ and coiled-coil motif containing)
- Hacl1 (2-hydroxyacyl-CoA lyase 1)
- Hc (hemolytic complement)
- Hif1a (hypoxia inducible factor 1, alpha subunit)
- Hnrnpu (heterogeneous nuclear ribonucleoprotein U)
- Ing4 (inhibitor of growth family, member 4)
- Insig2 (insulin induced gene 2)
- Laptm4a (lysosomal-associated protein transmembrane 4A)
- Lims2 (LIM and senescent cell antigen like domains 2)
- Lpin2 (lipin 2)
- Lrp12 (low density lipoprotein-related protein 12)
- Maea (macrophage erythroblast attacher)
- Man1a2 (mannosidase, alpha, class 1A, member 2)
- Map2k3 (mitogen-activated protein kinase kinase 3)
- Mbnl1 (muscleblind like splicing regulator 1)
- Mbnl2 (muscleblind like splicing factor 2)
- Mctp2 (multiple C2 domains, transmembrane 2)
- Med28 (mediator complex subunit 28)
- Mef2a (myocyte enhancer factor 2A)
- Mgat1 (mannoside acetylglucosaminyltransferase 1)
- Mid1ip1 (Mid1 interacting protein 1 (gastrulation specific G12-like (zebrafish)))
- Mrpl37 (mitochondrial ribosomal protein L37)
- Mttp (microsomal triglyceride transfer protein)
- Mycbp2 (MYC binding protein 2, E3 ubiquitin protein ligase)
- Nedd9 (neural precursor cell expressed, developmentally down-regulated gene 9)
- Nsd1 (nuclear receptor-binding SET-domain protein 1)
- Optn (optineurin)
- Oxsr1 (oxidative-stress responsive 1)
- P4ha1 (procollagen-proline, 2-oxoglutarate 4-dioxygenase (proline 4-hydroxylase), alpha 1 polypeptide)
- Paics (phosphoribosylaminoimidazole carboxylase, phosphoribosylaminoribosylaminoimidazole, succinocarboxamide synthetase)
- Pck1 (phosphoenolpyruvate carboxykinase 1, cytosolic)
- Pdcd4 (programmed cell death 4)
- Peli1 (pellino 1)
- Pepd (peptidase D)
- Prox1 (prospero homeobox 1)
- Ptprd (protein tyrosine phosphatase receptor type D)
- Pxn (paxillin)
- Rab6a (RAB6A, member RAS oncogene family)
- Rassf8 (Ras association (RalGDS/AF-6) domain family (N-terminal) member 8)
- Rbpms (RNA binding protein gene with multiple splicing)
- Reep3 (receptor accessory protein 3)
- Rnd3 (Rho family GTPase 3)
- Rnpep (arginyl aminopeptidase (aminopeptidase B))
- Rock2 (Rho-associated coiled-coil containing protein kinase 2)
- Rpl8 (ribosomal protein L8)
- Scp2 (sterol carrier protein 2, liver)
- Sec24a (SEC24 homolog A, COPII coat complex component)
- Sepsecs (Sep (O-phosphoserine) tRNA:Sec (selenocysteine) tRNA synthase)
- Slc16a12 (solute carrier family 16 (monocarboxylic acid transporters), member 12)
- Slc27a5 (solute carrier family 27 (fatty acid transporter), member 5)
- Slc39a11 (solute carrier family 39 (metal ion transporter), member 11)
- Slc6a8 (solute carrier family 6 (neurotransmitter transporter, creatine), member 8)
- Snrpb (small nuclear ribonucleoprotein B)
- Spg11 (SPG11, spatacsin vesicle trafficking associated)
- Srsf6 (serine and arginine-rich splicing factor 6)
- Stap1 (signal transducing adaptor family member 1)
- Surf4 (surfeit gene 4)
- Tmbim6 (transmembrane BAX inhibitor motif containing 6)
- Tnpo1 (transportin 1)
- Trp53inp2 (transformation related protein 53 inducible nuclear protein 2)
- Tubb4b (tubulin, beta 4B class IVB)
- Uox (urate oxidase)
- Usf3 (upstream transcription factor family member 3)
- Usp34 (ubiquitin specific peptidase 34)
- Vps11 (VPS11, CORVET/HOPS core subunit)
- Vps35 (VPS35 retromer complex component)
- Wac (WW domain containing adaptor with coiled-coil)
- Xpo7 (exportin 7)
- Yme1l1 (YME1-like 1 (S. cerevisiae))
- Zbtb44 (zinc finger and BTB domain containing 44)
- Zcchc2 (zinc finger, CCHC domain containing 2)
- Zdhhc9 (zinc finger, DHHC domain containing 9)
- Zfand6 (zinc finger, AN1-type domain 6)
- Zfp512b (zinc finger protein 512B)
- Zfp644 (zinc finger protein 644)
- Zfp871 (zinc finger protein 871)
- Zhx1 (zinc fingers and homeoboxes 1)
- Zmiz2 (zinc finger, MIZ-type containing 2)
- Zranb1 (zinc finger, RAN-binding domain containing 1)

Targets supported by qCLASH (2):
Capzb, Smarcd2
